# gustatory receptor neuron B2 of the terminal organ dorsolateral group

Organism: Drosophila melanogaster
Source: Alliance of Genome Resources curated wild-type expression

Larval gustatory receptor neuron of the terminal organ dorsolateral group. This neuron has a cell body in the dorsal organ ganglion and innervates the dorsomedial papilla of the terminal organ (Rist and Thum, 2017). There is one of these cells per hemisphere and it expresses Gr33a, Gr66a, Gr32a and Gr10a (Kwon et al., 2011). The B2 neuron responds to bitter stimuli, including quinine and denatonium (van Giesen et al., 2016).

Genes expressed here (3):
- Gr10a (Gustatory receptor 10a): (third instar larval stage, in situ reporter) PMID:27555807
- Gr33a (Gustatory receptor 33a): (third instar larval stage, in situ reporter) PMID:27555807; (larval stage, in situ reporter) PMID:25497433
- Gr66a (Gustatory receptor 66a): (third instar larval stage, in situ reporter) PMID:27555807

Identifier: FBbt:00047454
Parent terms: is a sensory neuron of campaniform sensillum; is a bitter-sensing neuron; is a gustatory receptor neuron of terminal organ dorsolateral group
